GO term: Notch signaling involved in heart development
Species: Rattus norvegicus
Database: Gene Ontology annotations
Description: The series of molecular signals initiated by binding of an extracellular ligand to a Notch receptor on the surface of the target cell and contributing to the progression of the heart over time.
Identifier: GO:0061314
Synonyms: Notch signalling involved in heart development
Parent terms: is a Notch signaling pathway; is a cell surface receptor signaling pathway involved in heart development
Aspect: biological process
Evidence codes: ISS sequence or structural similarity

Genes annotated directly (2):
- Galnt11 (polypeptide N-acetylgalactosaminyltransferase 11): involved in, ISS
- Notch1 (notch receptor 1): involved in, ISS
